microRNA set: GO0032525 somite rostral caudal axis specification
Species: Mus musculus
Database: miEAA, miRWalk GO mature

microRNAs (12):
- mmu-miR-23b-3p
- mmu-miR-15a-5p
- mmu-miR-17-5p
- mmu-miR-124-3p
- mmu-miR-18a-5p
- mmu-miR-149-5p
- mmu-miR-27b-3p
- mmu-let-7b-5p
- mmu-miR-30e-5p
- mmu-miR-122-5p
- mmu-miR-24-3p
- mmu-miR-324-3p
